PTBP2
Homo sapiens, miEAA, miRTarBase mature

microRNAs (80):
hsa-miR-654-3p, hsa-miR-95-5p, hsa-miR-550b-2-5p, hsa-miR-548at-5p, hsa-miR-548bb-5p, hsa-miR-548ad-5p, hsa-miR-559, hsa-miR-4740-3p, hsa-miR-1468-3p, hsa-miR-133b, hsa-miR-4735-5p, hsa-miR-548au-5p, hsa-miR-548as-5p, hsa-miR-4775, hsa-miR-548q, hsa-miR-548am-5p, hsa-miR-548d-5p, hsa-miR-203a-5p, hsa-miR-7847-3p, hsa-miR-548o-5p, hsa-miR-19b-3p, hsa-miR-302f, hsa-miR-6743-3p, hsa-miR-548a-5p, hsa-miR-576-5p,
hsa-miR-1-3p, hsa-miR-548f-5p, hsa-miR-548ab, hsa-miR-4649-3p, hsa-miR-377-5p, hsa-miR-548j-5p, hsa-miR-3689d, hsa-miR-548ak, hsa-miR-455-3p, hsa-miR-6851-5p, hsa-miR-548y, hsa-miR-548c-5p, hsa-miR-548ay-5p, hsa-miR-6808-5p, hsa-miR-548aq-5p, hsa-miR-6134, hsa-miR-7160-5p, hsa-miR-548ae-5p, hsa-miR-548w, hsa-miR-6880-5p, hsa-miR-223-3p, hsa-miR-548ar-5p, hsa-miR-6509-5p, hsa-miR-6499-3p, hsa-miR-4670-3p,
hsa-miR-4263, hsa-miR-1827, hsa-miR-6885-3p, hsa-miR-338-5p, hsa-miR-548aj-5p, hsa-miR-548n, hsa-miR-6893-5p, hsa-miR-940, hsa-miR-215-5p, hsa-miR-4768-3p, hsa-miR-192-5p, hsa-miR-548g-5p, hsa-miR-548x-5p, hsa-miR-590-3p, hsa-miR-19a-3p, hsa-miR-548h-5p, hsa-miR-3929, hsa-miR-548aw, hsa-miR-548t-5p, hsa-miR-6086, hsa-miR-6125, hsa-miR-4478, hsa-miR-548b-5p, hsa-miR-219b-3p, hsa-miR-4722-5p,
hsa-miR-6516-5p, hsa-miR-548ap-5p, hsa-miR-548az-5p, hsa-miR-548i, hsa-miR-548ag
